Phenotype: abnormal retina morphology (part 1 of 2)
Species: Mus musculus
Database: Mouse Genome Informatics, Mammalian Phenotype annotations of single-gene genotypes
Description: any structural anomaly of the thin layer of neural tissue lining the back of the eyeball which contains visual receptors
Identifier: MP:0001325
Synonyms: abnormal retinal morphology
Parent terms: is a abnormal ocular fundus morphology
Child terms with annotated genes: retina degeneration (100); retina hyperplasia (7); abnormal retina vasculature morphology (397); retina hypoplasia (6); retina detachment (15); decreased susceptibility to induced retina damage (1); abnormal retina layer morphology (522); abnormal amacrine cell morphology (30); abnormal Muller cell morphology (20); abnormal retina horizontal cell morphology (19); abnormal retina bipolar cell morphology (36); retina hemorrhage (5); retina fibrosis (1); retina deposits (9); retina gliosis (16); abnormal retina development (27); absent retina (1); abnormal retina inner limiting membrane morphology (8); abnormal retina outer limiting membrane morphology (5); increased retina tumor incidence (1); decreased ventral retina size (3); retina coloboma (5); abnormal total retina thickness (223); retina spots (26); retina fold (28); abnormal susceptibility to age-related retinal degeneration (53)
Further genes annotated only to more specific terms: 730

Genes whose perturbation gives this phenotype (533):
- 1700088E04Rik: 1700088E04Rik<tm1.1(KOMP)Vlcg>/1700088E04Rik<tm1.1(KOMP)Vlcg>
- 2510009E07Rik: 2510009E07Rik<em1(IMPC)Ccpcz>/2510009E07Rik<em1(IMPC)Ccpcz>
- 2900026A02Rik: 2900026A02Rik<tm1a(EUCOMM)Hmgu>/2900026A02Rik<tm1a(EUCOMM)Hmgu>
- 4930444P10Rik (RIKEN cDNA 4930444P10 gene): 4930444P10Rik<em1(IMPC)Tcp>/4930444P10Rik<+>
- AA986860: AA986860<em1(IMPC)Mbp>/AA986860<em1(IMPC)Mbp>
- Abca1: Abca1<tm1b(EUCOMM)Hmgu>/Abca1<+>
- Abcb11: Abcb11<tm1a(EUCOMM)Hmgu>/Abcb11<tm1a(EUCOMM)Hmgu>
- Abcb5: Abcb5<tm1.2Nyf>/Abcb5<tm1.2Nyf> PMID:25030174
- Abhd11: Abhd11<tm1Esco>/Abhd11<tm1Esco> PMID:32579589
- Abhd17b: Abhd17b<em1(IMPC)J>/Abhd17b<em1(IMPC)J>
- Abi2: Abi2<tm1b(EUCOMM)Wtsi>/Abi2<tm1b(EUCOMM)Wtsi>
- Ace2: Ace2<em1(IMPC)Ccpcz>/Ace2<em1(IMPC)Ccpcz>
- Acer1: Acer1<tm1a(EUCOMM)Wtsi>/Acer1<tm1a(EUCOMM)Wtsi>
- Aco1: Aco1<em1(IMPC)J>/Aco1<em1(IMPC)J>
- Actn4: Actn4<tm1a(EUCOMM)Wtsi>/Actn4<+>
- Adam15: Adam15<tm2.1Bbl>/Adam15<tm2.1Bbl> PMID:25249606
- Adam17: Adam17<woe>/Adam17<woe> PMID:20194968
- Adamtsl4: Adamtsl4<em1(IMPC)J>/Adamtsl4<em1(IMPC)J>
- Adgrf1: Adgrf1<em1(IMPC)Ccpcz>/Adgrf1<em1(IMPC)Ccpcz>
- Adgrl4: Adgrl4<em1(IMPC)Mbp>/Adgrl4<em1(IMPC)Mbp>
- Adipor1: Adipor1<tm1b(EUCOMM)Hmgu>/Adipor1<tm1b(EUCOMM)Hmgu>
- Adrb2: Adrb2<tm1Bkk>/Adrb2<tm1Bkk> PMID:23894672
- Adsl (adenylosuccinate lyase): Adsl<tm1b(KOMP)Wtsi>/Adsl<+>
- Agpat3: Agpat3<tm1a(EUCOMM)Wtsi>/Agpat3<tm1a(EUCOMM)Wtsi> PMID:28578316
- Ahcyl1: Ahcyl1<tm1a(EUCOMM)Wtsi>/Ahcyl1<tm1a(EUCOMM)Wtsi>
- Ahrr: Ahrr<tm1b(KOMP)Wtsi>/Ahrr<+>; Ahrr<tm1b(KOMP)Wtsi>/Ahrr<tm1b(KOMP)Wtsi>
- Aif1: Aif1<tm1.1(KOMP)Wtsi>/Aif1<tm1.1(KOMP)Wtsi>
- Aire: Aire<tm1.1(NCOM)Mfgc>/Aire<tm1.1(NCOM)Mfgc>
- Akap13: Akap13<em1(IMPC)Mbp>/Akap13<em1(IMPC)Mbp>
- Aktip: Aktip<tm1b(EUCOMM)Hmgu>/Aktip<tm1b(EUCOMM)Hmgu>
- Alcam: Alcam<tm1Jawe>/Alcam<tm1Jawe> PMID:15345243
- Aldh16a1: Aldh16a1<tm1a(EUCOMM)Wtsi>/Aldh16a1<tm1a(EUCOMM)Wtsi>
- Ambra1 (autophagy/beclin 1 regulator 1): Ambra1<em1(IMPC)Bay>/Ambra1<+>
- Ankrd13c: Ankrd13c<em1(IMPC)Tcp>/Ankrd13c<em1(IMPC)Tcp>
- Aoc1: Aoc1<tm1b(EUCOMM)Hmgu>/Aoc1<tm1b(EUCOMM)Hmgu>
- Ap1g1: Ap1g1<tm1b(EUCOMM)Hmgu>/Ap1g1<+>
- Ap1s2: Ap1s2<em1(IMPC)Mbp>/Ap1s2<em1(IMPC)Mbp>
- Aprt: Aprt<em1(IMPC)Hmgu>/Aprt<em1(IMPC)Hmgu>
- Arap1: Arap1<tm1b(EUCOMM)Wtsi>/Arap1<tm1b(EUCOMM)Wtsi>
- Arf3: Arf3<tm1b(EUCOMM)Hmgu>/Arf3<tm1b(EUCOMM)Hmgu>
- Arhgap25: Arhgap25<tm1a(KOMP)Wtsi>/Arhgap25<tm1a(KOMP)Wtsi>
- Arhgef11: Arhgef11<tm1b(KOMP)Wtsi>/Arhgef11<tm1b(KOMP)Wtsi>
- Arhgef18: Arhgef18<tm1b(KOMP)Mbp>/Arhgef18<+>
- Arhgef2 (Rho/Rac guanine nucleotide exchange factor 2): Arhgef2<em1(IMPC)Mbp>/Arhgef2<em1(IMPC)Mbp>
- Arid4b: Arid4b<tm1b(EUCOMM)Wtsi>/Arid4b<+>
- Arl6ip1: Arl6ip1<tm1b(EUCOMM)Hmgu>/Arl6ip1<tm1b(EUCOMM)Hmgu>
- Arrdc1: Arrdc1<tm1.1(KOMP)Vlcg>/Arrdc1<+>
- Arrdc5: Arrdc5<tm1b(EUCOMM)Wtsi>/Arrdc5<tm1b(EUCOMM)Wtsi>
- Arsk (arylsulfatase K): Arsk<tm1b(KOMP)Wtsi>/Arsk<+>; Arsk<tm1b(KOMP)Wtsi>/Arsk<tm1b(KOMP)Wtsi>
- Aspn: Aspn<tm1b(EUCOMM)Hmgu>/Aspn<tm1b(EUCOMM)Hmgu>
- Asxl2: Asxl2<tm1b(EUCOMM)Hmgu>/Asxl2<tm1b(EUCOMM)Hmgu>
- Atf3: Atf3<tm2b(EUCOMM)Wtsi>/Atf3<tm2b(EUCOMM)Wtsi>
- Atg2b: Atg2b<em1(IMPC)J>/Atg2b<em1(IMPC)J>
- Atg4b: Atg4b<tm1b(EUCOMM)Hmgu>/Atg4b<tm1b(EUCOMM)Hmgu>
- Atg7: Atg7<em1(IMPC)Ccpcz>/Atg7<+>
- Atoh7: Atoh7<tm1Gla>/Atoh7<tm1Gla> PMID:11493566; Atoh7<tm2Gan>/Atoh7<tm2Gan> PMID:11156601; Atoh7<tm1Gan>/Atoh7<tm1Gan> PMID:18321480; 1 more
- Atp1b1: Atp1b1<em1(IMPC)Mbp>/Atp1b1<+>
- Atp5mc2: Atp5mc2<tm2b(EUCOMM)Hmgu>/Atp5mc2<+>
- Atp8b1: Atp8b1<em1(IMPC)Tcp>/Atp8b1<em1(IMPC)Tcp>
- AU040320: AU040320<em1(IMPC)J>/AU040320<em1(IMPC)J>
- Bace2: Bace2<tm1b(EUCOMM)Wtsi>/Bace2<tm1b(EUCOMM)Wtsi>
- Bag5 (BCL2-associated athanogene 5): Bag5<em1(IMPC)Mbp>/Bag5<em1(IMPC)Mbp>
- Bbs4: Bbs4<Gt1Nk>/Bbs4<Gt1Nk> PMID:16794820
- Bbs5 (Bardet-Biedl syndrome 5): Bbs5<tm1b(EUCOMM)Wtsi>/Bbs5<tm1b(EUCOMM)Wtsi>
- bdd: bdd/bdd
- Bex2: Bex2<tm1b(EUCOMM)Hmgu>/Y
- Bicral: Bicral<em1(IMPC)J>/Bicral<em1(IMPC)J>
- Birc6 (baculoviral IAP repeat-containing 6): Birc6<em1(IMPC)Ccpcz>/Birc6<+>
- Bld: Bld/Bld<+> PMID:5656921
- Bloc1s5: Bloc1s5<em1(IMPC)Tcp>/Bloc1s5<em1(IMPC)Tcp>
- Bltp1: Bltp1<tm1b(EUCOMM)Hmgu>/Bltp1<+>
- Bmp4: Bmp4<tm1Blh>/Bmp4<+> PMID:11722794; Bmp4<tm1b(EUCOMM)Hmgu>/Bmp4<+>
- Bms1: Bms1<tm1b(EUCOMM)Hmgu>/Bms1<+>
- Bnip3: Bnip3<em1(IMPC)Mbp>/Bnip3<em1(IMPC)Mbp>
- C1qtnf5: C1qtnf5<tm1.1(KOMP)Vlcg>/C1qtnf5<+>; C1qtnf5<tm1.1(KOMP)Vlcg>/C1qtnf5<tm1.1(KOMP)Vlcg>
- C2cd5: C2cd5<em1(IMPC)Tcp>/C2cd5<em1(IMPC)Tcp>
- Ca14: Car14<tm1b(EUCOMM)Hmgu>/Car14<tm1b(EUCOMM)Hmgu>
- Ca6: Car6<em1(IMPC)Ccpcz>/Car6<em1(IMPC)Ccpcz>
- Cabp4: Cabp4<tm1Kpal>/Cabp4<tm1Kpal> PMID:15452577
- Cacna1f: Cacna1f<tm1.1Sdie>/Cacna1f<+> PMID:24163243
- Cacna2d4: Cacna2d4<em1(IMPC)J>/Cacna2d4<em1(IMPC)J>
- Calb1: Calb1<em1(IMPC)Ccpcz>/Calb1<em1(IMPC)Ccpcz>
- Calcoco1: Calcoco1<em1(IMPC)H>/Calcoco1<em1(IMPC)H>
- Cant1: Cant1<tm1b(EUCOMM)Hmgu>/Cant1<+>
- Capn12: Capn12<tm1b(EUCOMM)Hmgu>/Capn12<tm1b(EUCOMM)Hmgu>
- Casp2: Casp2<em1(IMPC)Mbp>/Casp2<em1(IMPC)Mbp>
- Casp3: Casp3<tm1Flv>/Casp3<tm1Flv> PMID:14985318
- Cbs: Cbs<tm1Unc>/Cbs<+> PMID:25016930
- Cc2d2a: Cc2d2a<tm1Asw>/Cc2d2a<tm1Asw> PMID:24947469
- Ccbe1: Ccbe1<em1(IMPC)Mbp>/Ccbe1<+>
- Ccdc25: Ccdc25<em1(IMPC)Mbp>/Ccdc25<+>
- Ccnd1: Ccnd1<tm1Phin>/Ccnd1<tm1Phin> PMID:16413468; Ccnd1<tm1(CCNE)Pisc>/Ccnd1<tm1(CCNE)Pisc> PMID:10380928
- Cct5: Cct5<em1(IMPC)Tcp>/Cct5<+>
- Cd300a: Cd300a<tm1b(EUCOMM)Hmgu>/Cd300a<tm1b(EUCOMM)Hmgu>
- Cd46: Cd46<tm1Atk>/Cd46<tm1Atk> PMID:25019227
- Cdc42: Cdc42<tm1b(EUCOMM)Hmgu>/Cdc42<+>
- Cdhr1: Cdhr1<tm1Nat>/Cdhr1<tm1Nat> PMID:11738025
- Cdk5rap3: Cdk5rap3<tm1b(EUCOMM)Hmgu>/Cdk5rap3<+>
- Cdkn1c: Cdkn1c<tm1Sje>/Cdkn1c<tm1Sje> PMID:10903183
- Cdkn2a: Cdkn2a<tm1Cjs>/Cdkn2a<tm1Cjs> PMID:11891301
- Cdnf: Cdnf<em1(IMPC)Hmgu>/Cdnf<em1(IMPC)Hmgu>
- Celsr1 (cadherin, EGF LAG seven-pass G-type receptor 1): Celsr1<em1(IMPC)Mbp>/Celsr1<+>
- Cep135: Cep135<em2Mama>/Cep135<em2Mama> PMID:34237032
- Cfh: Cfh<tm1Mbo>/Cfh<tm1Mbo> PMID:17921253; Cfh<tm1.1Song>/Cfh<tm1.1Song> PMID:28057640
- Chm: Chm<tm1.2Seab>/Chm<+> PMID:16410831; Chm<tm1.3Seab>/Chm<+> PMID:16410831
- Chordc1: Chordc1<em1(IMPC)Mbp>/Chordc1<+>
- Chpf: Chpf<tm1b(EUCOMM)Hmgu>/Chpf<tm1b(EUCOMM)Hmgu>
- Chrnd: Chrnd<em1(IMPC)Mbp>/Chrnd<+>
- Chsy1: Chsy1<tm1Lex>/Chsy1<tm1Lex> PMID:31754016; Chsy1<skt>/Chsy1<tm1Lex> PMID:31754016; Chsy1<em1(IMPC)Mbp>/Chsy1<em1(IMPC)Mbp>
- Clca2: Clca2<em1(IMPC)Mbp>/Clca2<em1(IMPC)Mbp>
- Clcc1: Clcc1<tm1b(KOMP)Mbp>/Clcc1<+> PMID:30157172
- Clk1 (CDC-like kinase 1): Clk1<tm1a(EUCOMM)Wtsi>/Clk1<tm1a(EUCOMM)Wtsi>
- Cln3: Cln3<tm1Nbm>/Cln3<tm1Nbm> PMID:15326100
- Cln6: Cln6<tm1b(EUCOMM)Hmgu>/Cln6<tm1b(EUCOMM)Hmgu>
- Cln8: Cln8<em1(IMPC)Mbp>/Cln8<em1(IMPC)Mbp>
- Col18a1: Col18a1<tm1Hms>/Col18a1<tm1Hms> PMID:12766032; Col18a1<tm1.1(KOMP)Vlcg>/Col18a1<tm1.1(KOMP)Vlcg>
- Col27a1: Col27a1<em1(IMPC)Mbp>/Col27a1<+>
- Col4a1: Col4a1<Raw>/Col4a1<+> PMID:11929848; Col4a1<Svc>/Col4a1<+> PMID:11929848; Col4a1<deltaex40>/Col4a1<+> PMID:21625620
- Cpfl2: Cpfl2/?
- Cpfl4: Cpfl4/?
- Crb1: Crb1<rd8>/Crb1<rd8> PMID:12915475; Crb1<tm1Wij>/Crb1<tm2Wij> PMID:17234588; Crb1<rd8>/Crb1<rd8> PMID:30372741
- Crb2 (crumbs family member 2): Crb2<tm1a(KOMP)Wtsi>/Crb2<+>
- Crisp3: Crisp3<em1(IMPC)Mhzh>/Crisp3<em1(IMPC)Mhzh>
- Crx: Crx<tm1Clc>/Crx<tm1Clc> PMID:10581037; Crx<tm1Clc>/Crx<+> PMID:10581037; Crx<em1(IMPC)Ccpcz>/Crx<em1(IMPC)Ccpcz>
- Csnk1g2: Csnk1g2<tm1b(EUCOMM)Wtsi>/Csnk1g2<tm1b(EUCOMM)Wtsi>
- Cst6 (cystatin E/M): Cst6<em1(IMPC)Ccpcz>/Cst6<+>
- Cstf3: Cstf3<tm2b(EUCOMM)Hmgu>/Cstf3<+>
- Cth: Cth<tm1b(EUCOMM)Hmgu>/Cth<tm1b(EUCOMM)Hmgu>
- Ctsd: Ctsd<tm1Cptr>/Ctsd<tm1Cptr> PMID:12676526
- Cul4a: Cul4a<tm1b(EUCOMM)Hmgu>/Cul4a<tm1b(EUCOMM)Hmgu>
- Cx3cr1: Cx3cr1<tm1Litt>/Cx3cr1<tm1Litt> PMID:17909628; Cx3cr1<tm1Zm>/Cx3cr1<tm1Zm> PMID:17909628
- Cyb561a3 (cytochrome b561 family, member A3): Cyb561a3<tm2b(EUCOMM)Hmgu>/Cyb561a3<tm2b(EUCOMM)Hmgu>
- Cyp4f14: Cyp4f14<tm1b(EUCOMM)Hmgu>/Cyp4f14<tm1b(EUCOMM)Hmgu>
- Cyp4v3: Cyp4v3<tm1(KOMP)Vlcg>/Cyp4v3<tm1(KOMP)Vlcg> PMID:25118264; Cyp4v3<em1Xsu>/Cyp4v3<em1Xsu> PMID:35230417
- Cyp7a1: Cyp7a1<tm1b(EUCOMM)Wtsi>/Cyp7a1<tm1b(EUCOMM)Wtsi>
- Cyria: Cyria<em1(IMPC)Hmgu>/Cyria<em1(IMPC)Hmgu>
- Cyrib: Cyrib<tm1b(KOMP)Wtsi>/Cyrib<+>; Cyrib<tm1b(KOMP)Wtsi>/Cyrib<tm1b(KOMP)Wtsi>
- D630023F18Rik: D630023F18Rik<tm1b(KOMP)Wtsi>/D630023F18Rik<tm1b(KOMP)Wtsi>
- Dazap2: Dazap2<em1(IMPC)Bay>/Dazap2<em1(IMPC)Bay>
- Dcaf5: Dcaf5<em1(IMPC)Ccpcz>/Dcaf5<em1(IMPC)Ccpcz>
- Dcaf8: Dcaf8<em1(IMPC)Ccpcz>/Dcaf8<em1(IMPC)Ccpcz>
- dde: dde/dde
- Ddi2: mrs1/mrs1; mrs1/Y
- Dhx8: Dhx8<em1(IMPC)Mbp>/Dhx8<+>
- Dicer1: Dicer1<tm1b(EUCOMM)Wtsi>/Dicer1<+>
- Dis3: Dis3<tm1e.1(EUCOMM)Hmgu>/Dis3<+>
- Dixdc1: Dixdc1<tm1.1(KOMP)Vlcg>/Dixdc1<+>; Dixdc1<tm1.1(KOMP)Vlcg>/Dixdc1<tm1.1(KOMP)Vlcg>
- Dnajb11: Dnajb11<tm1b(EUCOMM)Wtsi>/Dnajb11<+>
- Dpm3: Dpm3<tm1.1(KOMP)Vlcg>/Dpm3<+>
- Drc2: Ccdc65<em1(IMPC)Mbp>/Ccdc65<+>
- Dscam (DS cell adhesion molecule): Dscam<del17>/Dscam<del17> PMID:19945391; Dscam<2J>/Dscam<2J> PMID:20715164; Dscam<2J>/Dscam<2J> PMID:23300735
- Dscaml1: Dscaml1<Gt(CC0772)Wtsi>/Dscaml1<Gt(CC0772)Wtsi> PMID:19945391
- Dtnbp1: Dtnbp1<tm1b(EUCOMM)Hmgu>/Dtnbp1<tm1b(EUCOMM)Hmgu>
- Dyrk1b: Dyrk1b<tm1b(EUCOMM)Wtsi>/Dyrk1b<+>
- Ebf2: Ebf2<em1(IMPC)Mbp>/Ebf2<+>
- Eef1d: Eef1d<em1(IMPC)Mbp>/Eef1d<+>
- Eif2b4: Eif2b4<tm1.1Vdk>/Eif2b4<tm1.1Vdk> PMID:26974157
- Eif2b5: Eif2b5<tm1.1Vdk>/Eif2b5<tm1.1Vdk> PMID:26974157
- Elk4: Elk4<tm1a(EUCOMM)Wtsi>/Elk4<tm1a(EUCOMM)Wtsi>
- Ell2: Ell2<tm1b(EUCOMM)Wtsi>/Ell2<tm1b(EUCOMM)Wtsi>
- Elovl2: Elovl2<em1Haml>/Elovl2<em1Haml> PMID:31943697
- Elovl4: Elovl4<tm1Sie>/Elovl4<+> PMID:16877435; Elovl4<tm1Rayy>/Elovl4<+> PMID:17003453
- Eml1: Eml1<tvrm360>/Eml1<tvrm360> PMID:32221352
- Endou: Endou<tm1(KOMP)Vlcg>/Endou<tm1(KOMP)Vlcg>
- Enpp1: Enpp1<asj>/Enpp1<asj> PMID:23798568
- Epb41l5: Epb41l5<tm1a(EUCOMM)Hmgu>/Epb41l5<+>
- Epc2 (enhancer of polycomb homolog 2): Epc2<tm1b(EUCOMM)Wtsi>/Epc2<+>
- Eps8l1: Eps8l1<tm2b(KOMP)Wtsi>/Eps8l1<tm2b(KOMP)Wtsi>
- Erc2: Erc2<tm1Toh>/Erc2<tm1Toh> PMID:22933801
- Etfb: Etfb<em1(IMPC)Hmgu>/Etfb<+>
- Evc2: Evc2<em1(IMPC)Mbp>/Evc2<em1(IMPC)Mbp>
- Ezr: Ezr<tm2a(EUCOMM)Wtsi>/Ezr<+>
- Fa2h: Fa2h<em1(IMPC)Mbp>/Fa2h<em1(IMPC)Mbp>
- Fads6: Fads6<tm1b(EUCOMM)Wtsi>/Fads6<tm1b(EUCOMM)Wtsi>
- Fam117b: Fam117b<tm1a(EUCOMM)Wtsi>/Fam117b<tm1a(EUCOMM)Wtsi>
- Fam120a: Fam120a<em1(IMPC)J>/Fam120a<em1(IMPC)J>
- Fam151b: Fam151b<tm1b(EUCOMM)Hmgu>/Fam151b<tm1b(EUCOMM)Hmgu>
- Fam161a: Fam161a<tm1b(KOMP)Wtsi>/Fam161a<tm1b(KOMP)Wtsi>
- Fam162a: Fam162a<tm1b(EUCOMM)Hmgu>/Fam162a<tm1b(EUCOMM)Hmgu>
- Fam168a: Fam168a<em1(IMPC)J>/Fam168a<em1(IMPC)J>
- Farp1: Farp1<tm1b(EUCOMM)Hmgu>/Farp1<tm1b(EUCOMM)Hmgu>
- Fat3: Fat3<tm1.2Good>/Fat3<tm1.2Good> PMID:21903076
- Fbrsl1: Fbrsl1<em1(IMPC)Tcp>/Fbrsl1<em1(IMPC)Tcp>
- Fbxl3: Fbxl3<em1(IMPC)Ccpcz>/Fbxl3<em1(IMPC)Ccpcz>
- Fdx1: Fdx1<tm1b(EUCOMM)Wtsi>/Fdx1<+>
- Fer: Fer<em1(IMPC)Tcp>/Fer<+>; Fer<em1(IMPC)Tcp>/Fer<em1(IMPC)Tcp>
- Fgf2 (fibroblast growth factor 2): Fgf2<tm1b(EUCOMM)Wtsi>/Fgf2<tm1b(EUCOMM)Wtsi>
- Fgfr1op2: Fgfr1op2<em1(IMPC)Mbp>/Fgfr1op2<+>
- fh: fh/fh PMID:405279
- Fmr1: Fmr1<tm1Cgr>/Y PMID:25153086
- Foxd1: Foxd1<tm1Lai>/Foxd1<tm1Lai> PMID:8666231
- Foxd2: Foxd2<em1(IMPC)Hmgu>/Foxd2<+>
- Foxg1: Foxg1<tm1M>/Foxg1<tm1M> PMID:7605629
- Foxo3: Foxo3<tm1.1(KOMP)Vlcg>/Foxo3<tm1.1(KOMP)Vlcg>
- Fscn2: Fscn2<tm1Sykk>/Fscn2<tm1Sykk> PMID:16043865; Fscn2<tm1Sykk>/Fscn2<+> PMID:16043865; Fscn2<tm2Sykk>/Fscn2<tm2Sykk> PMID:16043865; 1 more
- Fubp1: Fubp1<em1(IMPC)Mbp>/Fubp1<+>
- G3bp1 (G3BP stress granule assembly factor 1): G3bp1<tm1b(KOMP)Wtsi>/G3bp1<tm1b(KOMP)Wtsi>
- Gabrg2: Gabrg2<em1(IMPC)Mbp>/Gabrg2<+>
- Galk2: Galk2<tm1b(EUCOMM)Hmgu>/Galk2<tm1b(EUCOMM)Hmgu>
- Gapdh: Gapdh<em1(IMPC)Mbp>/Gapdh<+>
- Gdf11: Gdf11<tm2b(EUCOMM)Hmgu>/Gdf11<+>
- Gdf6: Gdf6<em1(IMPC)Ccpcz>/Gdf6<+>
- Gdi2: Gdi2<tm1b(EUCOMM)Hmgu>/Gdi2<+>
- Gins4: Gins4<tm1b(EUCOMM)Hmgu>/Gins4<+>
- Gja10: Gja10<tm2(Hbegf/EGFP)Kwi>/Gja10<+> PMID:22855819
- Gja8: Gja8<dcm>/Gja8<dcm> PMID:15253273; Gja8<tm1b(EUCOMM)Hmgu>/Gja8<tm1b(EUCOMM)Hmgu>
- Gje1: Gje1<Mhdaaey12>/Gje1<Mhdaaey12> PMID:18385072
- Glycam1: Glycam1<tm1.1(KOMP)Vlcg>/Glycam1<+>; Glycam1<tm1.1(KOMP)Vlcg>/Glycam1<tm1.1(KOMP)Vlcg>
- Gnat2 (G protein subunit alpha transducin 2): Gnat2<m1Erica>/Gnat2<m1Erica> PMID:23580486
- Gnb2: Gnb2<em1(IMPC)J>/Gnb2<em1(IMPC)J>
- Gnb4: Gnb4<em1(IMPC)H>/Gnb4<em1(IMPC)H>
- Gpatch3: Gpatch3<em1(IMPC)Mbp>/Gpatch3<em1(IMPC)Mbp>
- Gpsm2: Gpsm2<tm1b(EUCOMM)Wtsi>/Gpsm2<+>
- Grhl3: Grhl3<tm1a(EUCOMM)Wtsi>/Grhl3<+>
- Grm8: Grm8<tm2a(KOMP)Wtsi>/Grm8<tm2a(KOMP)Wtsi>
- Gsta4: Gsta4<tm1b(EUCOMM)Hmgu>/Gsta4<tm1b(EUCOMM)Hmgu>
- Guca1a: Guca1a<tm1Itl>/Guca1a<tm1Itl> PMID:23082185
- Gulo (gulonolactone (L-) oxidase): Gulo<sfx-2J>/Gulo<sfx-2J>
- Hacd1: Hacd1<em1(IMPC)Mbp>/Hacd1<+>
- Hacd3: Hacd3<em1(IMPC)Mbp>/Hacd3<em1(IMPC)Mbp>
- Hbs1l: Hbs1l<tm1a(KOMP)Wtsi>/Hbs1l<tm1a(KOMP)Wtsi>
- Herc1: Herc1<em3(IMPC)Wtsi>/Herc1<em3(IMPC)Wtsi>
- Hnf4a (hepatic nuclear factor 4, alpha): Hnf4a<tm1b(EUCOMM)Hmgu>/Hnf4a<+>
- Hpdl: Hpdl<em1(IMPC)Mbp>/Hpdl<+>
- Hps1: Hps1<ep>/Hps1<ep> PMID:102659
- Hps6: Hps6<em1(IMPC)Tcp>/Hps6<em1(IMPC)Tcp>
- Hsd17b1: Hsd17b1<tm1.1(KOMP)Vlcg>/Hsd17b1<tm1.1(KOMP)Vlcg>
- Hsf1: Hsf1<tm1.1(KOMP)Vlcg>/Hsf1<+>
- hug: hug/hug PMID:9166582
- Icam1: Icam1<tm1Bay>/Icam1<tm1Bay> PMID:12766082
- Idh3b (isocitrate dehydrogenase 3 (NAD+) beta): Idh3b<em1(IMPC)J>/Idh3b<em1(IMPC)J>
- Idi1: Idi1<tm1b(EUCOMM)Hmgu>/Idi1<+>
- Idua: Idua<em1(IMPC)Hmgu>/Idua<em1(IMPC)Hmgu>
- Ifi27l2a: Ifi27l2a<tm1.1(KOMP)Vlcg>/Ifi27l2a<tm1.1(KOMP)Vlcg>
- Ift81: Ift81<tm1b(EUCOMM)Wtsi>/Ift81<+>
- Il9r: Il9r<em1(IMPC)Mbp>/Il9r<em1(IMPC)Mbp>
- Irf2bpl: Irf2bpl<em2(IMPC)Bay>/Irf2bpl<+>
- Irf7: Irf7<tm1(KOMP)Wtsi>/Irf7<tm1(KOMP)Wtsi>
- Ism1: Ism1<em1(IMPC)Ccpcz>/Ism1<em1(IMPC)Ccpcz>
- Itgb2: Itgb2<tm1Bay>/Itgb2<tm1Bay> PMID:12766082
- Itgb5: Itgb5<tm1a(EUCOMM)Wtsi>/Itgb5<tm1a(EUCOMM)Wtsi>
- Jam2: Jam2<tm1.1(KOMP)Mbp>/Jam2<tm1.1(KOMP)Mbp>
- Jcad (junctional cadherin 5 associated): Jcad<em1(IMPC)Bay>/Jcad<em1(IMPC)Bay>
- Jmjd6: Jmjd6<tm1b(EUCOMM)Wtsi>/Jmjd6<+>
- Kansl1l: Kansl1l<tm1b(EUCOMM)Wtsi>/Kansl1l<tm1b(EUCOMM)Wtsi>
- Katnip: Katnip<em1(IMPC)Mbp>/Katnip<+>
- Kcnh3: Kcnh3<tm1.1(KOMP)Vlcg>/Kcnh3<tm1.1(KOMP)Vlcg>; Kcnh3<tm1.1(KOMP)Vlcg>/Kcnh3<+>
- Kdm2b: Kdm2b<tm1Nobu>/Kdm2b<tm1Nobu> PMID:21220025
- Kl: Kl<kl>/Kl<kl> PMID:24045987
- Klhl9 (kelch-like 9): Klhl9<em1(IMPC)J>/Klhl9<em1(IMPC)J>
- Klk13 (kallikrein related-peptidase 13): Klk13<em1(IMPC)Ccpcz>/Klk13<em1(IMPC)Ccpcz>
- Klk5: Klk5<tm2b(KOMP)Wtsi>/Klk5<tm2b(KOMP)Wtsi>
- Krtap8-1: Krtap8-1<em1(IMPC)Ccpcz>/Krtap8-1<em1(IMPC)Ccpcz>
- Lactb: Lactb<tm1.1(KOMP)Mbp>/Lactb<tm1.1(KOMP)Mbp>
- Lama1: Lama1<nmf223>/Lama1<nmf223> PMID:20048158; Lama1<nmf223>/Lama1<tm1.1Olf> PMID:20048158; Lama1<tm2b(EUCOMM)Hmgu>/Lama1<+>
- Lamb2: Lamb2<tm1Jrs>/Lamb2<tm1Jrs> PMID:10531444; Lamb2<tm1Jrs>/Lamb2<tm1Jrs> PMID:17711601
- Lamc1: Lamc1<tm1Umr>/Lamc1<tm1Umr> PMID:12122064
- Lamp1: Lamp1<em1(IMPC)Mbp>/Lamp1<em1(IMPC)Mbp>
- Lct: Lct<tm1b(KOMP)Wtsi>/Lct<tm1b(KOMP)Wtsi>
- lg: lg<Stn>/lg<Stn> PMID:5630254
- Lgr4: Lgr4<Gt(LST020)Byg>/Lgr4<Gt(LST020)Byg> PMID:18424556
- Limch1: Limch1<tm1b(EUCOMM)Hmgu>/Limch1<tm1b(EUCOMM)Hmgu>
- Lmo1: Lmo1<tm1b(KOMP)Mbp>/Lmo1<tm1b(KOMP)Mbp>
- Loxl1: Loxl1<tm1.1(KOMP)Vlcg>/Loxl1<tm1.1(KOMP)Vlcg>
- Lpcat1: Lpcat1<tm1b(EUCOMM)Hmgu>/Lpcat1<tm1b(EUCOMM)Hmgu>
- Lpgat1: Lpgat1<em1(IMPC)J>/Lpgat1<em1(IMPC)J>
- Lpp: Lpp<tm1b(KOMP)Wtsi>/Lpp<tm1b(KOMP)Wtsi>
- Lratd2: Lratd2<em1(IMPC)Ccpcz>/Lratd2<em1(IMPC)Ccpcz>
- Lrp5 (low density lipoprotein receptor-related protein 5): Lrp5<tm1Dgen>/Lrp5<tm1Dgen> PMID:27524797
- Lrrc51: Lrrc51<tm1b(EUCOMM)Hmgu>/Lrrc51<tm1b(EUCOMM)Hmgu>
